# receptor catabolic process

Organism: Gallus gallus
Source: Gene Ontology annotations
Aspect: biological process
Evidence codes: IBA biological aspect of ancestor; IEA electronic annotation

The chemical reactions and pathways resulting in the breakdown of a receptor molecule, a macromolecule that undergoes combination with a hormone, neurotransmitter, drug or intracellular messenger to initiate a change in cell function.

Genes annotated directly (3):
- MVB12A (multivesicular body subunit 12A): involved in, IBA
- NEDD4L (NEDD4 like E3 ubiquitin protein ligase): involved in, IBA
- NEDD4 (NEDD4 E3 ubiquitin protein ligase): involved in, IBA; IEA

Genes annotated directly: involved in, IEA (4):
- BECN1 (beclin 1)
- LGMN (legumain)
- PIK3R4 (phosphoinositide-3-kinase regulatory subunit 4)
- UVRAG (UV radiation resistance associated)

Further genes annotated to more specific terms (4):
PCSK9, ZNRF3, RNF215, RNF43

Identifier: GO:0032801
Synonyms: receptor breakdown; receptor catabolism; receptor degradation
Parent terms: is a macromolecule catabolic process; is a receptor metabolic process
Child terms with annotated genes: low-density lipoprotein particle receptor catabolic process (1); Wnt receptor catabolic process (3)
